Organism: Homo sapiens
Source: DSigDB
Evidence: approved drug, ChEMBL activity

Targets (1):
- EHMT2 (euchromatic histone lysine methyltransferase 2): Potency 1778.3 nM

Compound: Amantadine hydrochloride
